Organism: Arabidopsis thaliana
Source: Gene Ontology annotations
Aspect: biological process
Evidence codes: IDA direct assay; IEA electronic annotation; IEP expression pattern; IMP mutant phenotype; TAS traceable author statement

Genes annotated directly (52):
- AT3G48390 (MA3 domain-containing protein): acts upstream of or within, IEP PMID:29084871 | involved in, IEA
- MYB27 (myb domain protein 27): involved in, IEP PMID:9839469
- MYB10 (myb domain protein 10): involved in, IEP PMID:9839469
- AGY1 (Albino or Glassy Yellow 1): acts upstream of or within, IEP PMID:20194926
- AT4G33980 (uncharacterized protein): involved in, IEP PMID:27837007
- FUS6 (COP9 signalosome complex subunit 1): acts upstream of or within, IEP PMID:12376626
- RPP8 (Disease resistance protein (CC-NBS-LRR class) family): involved in, IEP PMID:20624951
- ECIP1 (MA3 domain-containing protein): acts upstream of or within, IEP PMID:29084871 | involved in, IEA
- AT1G29640 (senescence regulator (Protein of unknown function, DUF584)): involved in, IEP PMID:20238146
- BEN1 (NAD(P)-binding Rossmann-fold superfamily protein): involved in, IEP PMID:17521414
- SWEET17 (Nodulin MtN3 family protein): involved in, IEP PMID:24381066
- DIN4 (Transketolase family protein): involved in, IEP PMID:10681595
- SCP2 (sterol carrier protein 2): involved in, IEP PMID:18687588
- ACBP3 (acyl-CoA-binding domain 3): acts upstream of or within, IEP PMID:22345636
- BPG2 (P-loop containing nucleoside triphosphate hydrolases superfamily protein): involved in, IEP PMID:22526496
- CRY2 (cryptochrome 2): involved in, IEP PMID:11743105; IEP PMID:20624951; IEA
- BCB (blue-copper-binding protein): acts upstream of or within, IEP PMID:8294044
- AT5G08560 (transducin family protein / WD-40 repeat family protein): acts upstream of or within, IDA PMID:31203893
- MRL7-L (Thioredoxin superfamily protein): involved in, IEP PMID:40587430
- HB52 (homeobox protein 52): acts upstream of or within, IEP PMID:16055682
- ASN1 (glutamine-dependent asparagine synthase 1): acts upstream of or within, TAS PMID:16805736
- AT5G63190 (MA3 domain-containing protein): acts upstream of or within, IEP PMID:29084871 | involved in, IEA
- AtS40-3 (AtS40-3): involved in, IEP PMID:20238146
- AT2G44670 (senescence-associated family protein (DUF581)): involved in, IEP PMID:37936321
- SAG21 (senescence-associated gene 21): involved in, IEP PMID:9617813
- AT1G12080 (Vacuolar calcium-binding protein-like protein): acts upstream of positive effect, IEP PMID:17145720
- UPB1 (transcription factor UPBEAT protein): involved in, IDA PMID:38300870
- BCE2 (2-oxoacid dehydrogenases acyltransferase family protein): involved in, IEP PMID:10681595; IEP PMID:11418132
- ACBP6 (acyl-CoA-binding protein 6): involved in, TAS PMID:19121948
- AT1G21400 (thiamine diphosphate-binding fold (THDP-binding) superfamily protein): involved in, IEP PMID:11418132
- ETFQO (electron-transfer flavoprotein:ubiquinone oxidoreductase): acts upstream of or within, IEP PMID:16055629
- FHY1: involved in, IEP PMID:11711433
- AT5G47390 (myb-like transcription factor family protein): involved in, IEP PMID:23888064; IEP PMID:25920996
- COR27 (cold regulated protein 27): involved in, IEP PMID:27837007
- AT1G62480 (Vacuolar calcium-binding protein-like protein): acts upstream of positive effect, IEP PMID:17145720
- MYB60 (myb domain protein 60): involved in, IEP PMID:16005291
- SAUR28 (SAUR-like auxin-responsive protein family): involved in, IEP PMID:16412086
- GDH1 (glutamate dehydrogenase 1): acts upstream of or within, IEP PMID:8643469
- DIN9 (Mannose-6-phosphate isomerase, type I): involved in, IEP PMID:11240919; IEP PMID:16100230; IEP PMID:18755683
- AT5G45630 (senescence regulator (Protein of unknown function, DUF584)): involved in, IEP PMID:20238146
- TCH3 (Calcium-binding EF hand family protein): acts upstream of or within, IEP PMID:7827491
- KEA2 (K+ efflux antiporter 2): acts upstream of or within, IMP (occurs in chloroplast stroma) PMID:33111995 | involved in, IEA
- CRY1 (cryptochrome 1): involved in, IMP PMID:22855128; IEA
- AT2G28400 (senescence regulator (Protein of unknown function, DUF584)): involved in, IEP PMID:20238146
- TCH2 (EF hand calcium-binding protein family): acts upstream of or within, IEP PMID:16113225
- AT1G22730 (MA3 domain-containing protein): acts upstream of or within, IEP PMID:29084871 | involved in, IEA
- BIA1 (HXXXD-type acyl-transferase family protein): involved in, IEP PMID:22544867
- AT1G11700 (senescence regulator (Protein of unknown function, DUF584)): involved in, IEP PMID:20238146
- ZF14 (MATE efflux family protein): involved in, IEP PMID:22150160
- KEA1 (K+ efflux antiporter 1): acts upstream of or within, IMP (occurs in chloroplast stroma) PMID:33111995 | involved in, IEA
- MEA (SET domain-containing protein): acts upstream of or within, IEP PMID:12376626
- YY1 (zinc finger (C2H2 type) family protein): involved in, IEP PMID:26961720

Further genes annotated to more specific terms (10):
AHL22, BRI1, COP1, GHR1, IAA20, OST1, POR C, PORA, PORB, RPN12a

GO term: response to absence of light
Any process that results in a change in state or activity of a cell or an organism (in terms of movement, secretion, enzyme production, gene expression, etc.) as a result of an absence of light stimuli.
Identifier: GO:0009646
Parent terms: is a response to light intensity
Child terms with annotated genes: skotomorphogenesis (8); cellular response to absence of light (2)
